Phenotype: Neonatal onset (part 1 of 2)
Species: Homo sapiens
Database: Human Phenotype Ontology gene annotations
Description: Onset of signs or symptoms of disease within the first 28 days of life.
Identifier: HP:0003623
Synonyms: Onset in first weeks of life; Onset in neonatal period
Parent terms: is a Onset

Genes with this phenotype in their diseases (565):
- ATP5PO (ATP synthase peripheral stalk subunit OSCP): mitochondrial complex V (ATP synthase) deficiency, nuclear type 7 (OMIM:620359, 1/1)
- ARL13B: Joubert syndrome 8 (OMIM:612291, 1/1)
- SLC12A6: agenesis of the corpus callosum with peripheral neuropathy (OMIM:218000, 1/1)
- ITGB2: leukocyte adhesion deficiency 1 (OMIM:116920, 1/1)
- FOXRED1: mitochondrial complex I deficiency, nuclear type 19 (OMIM:618241, 1/1)
- BCKDHB: maple syrup urine disease type 1B (OMIM:620698, 1/1)
- PHOX2B: central hypoventilation syndrome, congenital, 1, with or without Hirschsprung disease (OMIM:209880, 2/10)
- LMBRD1 (LMBR1 domain containing 1): methylmalonic aciduria and homocystinuria type cblF (OMIM:277380, 3/12)
- NHEJ1: Cernunnos-XLF deficiency (OMIM:611291, 2/6)
- CACNA1A: developmental and epileptic encephalopathy, 42 (OMIM:617106, 2/5)
- SECISBP2 (SECIS binding protein 2): thyroid hormone metabolism, abnormal 1 (OMIM:609698, 1/1)
- ALG11 (ALG11 alpha-1,2-mannosyltransferase): ALG11-congenital disorder of glycosylation (OMIM:613661, 1/2)
- ABCC6: arterial calcification, generalized, of infancy, 1 (OMIM:208000, 1/1)
- TSFM (Ts translation elongation factor, mitochondrial): fatal mitochondrial disease due to combined oxidative phosphorylation defect type 3 (OMIM:610505, 2/2)
- GAD1: developmental and epileptic encephalopathy 89 (OMIM:619124, 10/11)
- OCLN: pseudo-TORCH syndrome 1 (OMIM:251290, 2/4)
- SCO2: cardioencephalomyopathy, fatal infantile, due to cytochrome c oxidase deficiency 1 (OMIM:604377, 3/4)
- STX3: retinal dystrophy and microvillus inclusion disease (OMIM:619446, 10/10)
- ATP5F1A: mitochondrial complex V (ATP synthase) deficiency, nuclear type 4A (OMIM:620358, 3/3)
- SLC19A1: immunodeficiency 114 (OMIM:620603, 1/2)
- ADAR (adenosine deaminase RNA specific): Aicardi-Goutieres syndrome 6 (OMIM:615010, 2/14)
- CIC: intellectual developmental disorder, autosomal dominant 45 (OMIM:617600, 1/5)
- LCT: congenital lactase deficiency (OMIM:223000)
- HADH: hyperinsulinemic hypoglycemia, familial, 4 (OMIM:609975, 3/3)
- QARS1: diffuse cerebral and cerebellar atrophy - intractable seizures - progressive microcephaly syndrome (OMIM:615760, 3/4)
- ERCC5: xeroderma pigmentosum group G (OMIM:278780, 2/2)
- ADA: severe combined immunodeficiency, autosomal recessive, T cell-negative, B cell-negative, NK cell-negative, due to adenosine deaminase deficiency (OMIM:102700, 1/1)
- CLCN3: neurodevelopmental disorder with seizures and brain abnormalities (OMIM:619517, 1/2)
- CDSN: peeling skin syndrome 1 (OMIM:270300, 4/4)
- LIAS: lipoic acid synthetase deficiency (OMIM:614462, 1/1)
- CYP7B1: congenital bile acid synthesis defect 3 (OMIM:613812, 1/1)
- SLC4A10: neurodevelopmental disorder with hypotonia and characteristic brain abnormalities (OMIM:620746, 3/5)
- SERPINB7: palmoplantar keratoderma, Nagashima type (OMIM:615598, 1/13)
- WARS2: parkinsonism-dystonia 3, childhood-onset (OMIM:619738, 1/6)
- WAS: Wiskott-Aldrich syndrome (OMIM:301000, 1/1)
- RAP1GDS1: Alfadhel syndrome (OMIM:620655, 1/4)
- DNM1L: encephalopathy, lethal, due to defective mitochondrial peroxisomal fission 1 (OMIM:614388, 1/1)
- MAG: hereditary spastic paraplegia 75 (OMIM:616680, 3/3)
- ITGA2B: Glanzmann thrombasthenia 1 (OMIM:273800, 1/1)
- KIF12 (kinesin family member 12): cholestasis, progressive familial intrahepatic, 8 (OMIM:619662, 1/6)
- EMILIN1: arterial tortuosity-bone fragility syndrome (OMIM:620908, 1/6)
- LAT: severe combined immunodeficiency due to LAT deficiency (OMIM:617514, 3/5)
- COQ4: neonatal encephalomyopathy-cardiomyopathy-respiratory distress syndrome (OMIM:616276, 5/13)
- HPS5: Hermansky-Pudlak syndrome 5 (OMIM:614074, 1/4)
- CHRND: congenital myasthenic syndrome 3C (OMIM:616323, 1/1)
- PIGU: glycosylphosphatidylinositol biosynthesis defect 21 (OMIM:618590)
- GRIN1: developmental and epileptic encephalopathy 101 (OMIM:619814, 4/4)
- PNLIP: pancreatic triacylglycerol lipase deficiency (OMIM:614338, 2/2)
- POLE (DNA polymerase epsilon, catalytic subunit): intrauterine growth retardation, metaphyseal dysplasia, adrenal hypoplasia congenita, genital anomalies, and immunodeficiency (OMIM:618336, 4/15)
- NKX6-2: spastic ataxia 8, autosomal recessive, with hypomyelinating leukodystrophy (OMIM:617560, 1/10)
- MYO1H: central hypoventilation syndrome, congenital, 2, and autonomic dysfunction (OMIM:619482, 3/3)
- PPOX: variegate porphyria, childhood-onset (OMIM:620483, 1/1)
- SKIC2: trichohepatoenteric syndrome 2 (OMIM:614602)
- RHOBTB2: developmental and epileptic encephalopathy, 64 (OMIM:618004, 2/10)
- DRC1: primary ciliary dyskinesia 21 (OMIM:615294, 3/4)
- MRPL39: combined oxidative phosphorylation deficiency 59 (OMIM:620646, 1/3)
- GRIN2D: developmental and epileptic encephalopathy, 46 (OMIM:617162, 1/2)
- SLC25A1: myasthenic syndrome, congenital, 23, presynaptic (OMIM:618197, 1/3)
- GCDH: glutaryl-CoA dehydrogenase deficiency (OMIM:231670, 1/52)
- GFPT1: congenital myasthenic syndrome 12 (OMIM:610542, 2/4)
- CRELD1: Jeffries-Lakhani neurodevelopmental syndrome (OMIM:620771, 2/18)
- MDH2 (malate dehydrogenase 2): developmental and epileptic encephalopathy, 51 (OMIM:617339, 2/3)
- TUBA4A (tubulin alpha 4a): congenital myopathy 26 (OMIM:621225, 1/2)
- GLIS3: neonatal diabetes mellitus with congenital hypothyroidism (OMIM:610199, 6/6)
- ALG12 (ALG12 alpha-1,6-mannosyltransferase): ALG12-congenital disorder of glycosylation (OMIM:607143, 1/1)
- DNAAF5: primary ciliary dyskinesia 18 (OMIM:614874, 8/9)
- PPP2CA: Houge-Janssens syndrome 3 (OMIM:618354, 1/9)
- SYNJ1: developmental and epileptic encephalopathy, 53 (OMIM:617389, 5/7)
- KCNQ3: seizures, benign familial neonatal, 2 (OMIM:121201, 21/21)
- ASNS: congenital microcephaly - severe encephalopathy - progressive cerebral atrophy syndrome (OMIM:615574, 4/6)
- MCIDAS: ciliary dyskinesia, primary, 42 (OMIM:618695)
- SLC25A22: developmental and epileptic encephalopathy, 3 (OMIM:609304, 4/4)
- TRPV4: metatropic dysplasia (OMIM:156530, 2/2)
- ATP1A1: hypomagnesemia, seizures, and impaired intellectual development 2 (OMIM:618314, 1/3)
- DNASE2 (deoxyribonuclease 2, lysosomal): autoinflammatory-pancytopenia syndrome due to DNASE2 deficiency (OMIM:619858, 3/3)
- TRIP4: congenital muscular dystrophy-respiratory failure-skin abnormalities-joint hyperlaxity syndrome (OMIM:617066, 1/4)
- COX15: cardioencephalomyopathy, fatal infantile, due to cytochrome c oxidase deficiency 2 (OMIM:615119, 1/1)
- HPD: tyrosinemia type III (OMIM:276710, 2/3)
- UBE3C: neurodevelopmental disorder with absent speech and movement and behavioral abnormalities (OMIM:620270, 1/3)
- NDUFA2: mitochondrial complex I deficiency, nuclear type 13 (OMIM:618235, 1/1)
- ACOX1: peroxisomal acyl-CoA oxidase deficiency (OMIM:264470, 2/2)
- WDR83OS: neurodevelopmental disorder with variable familial hypercholanemia (OMIM:621016, 2/7)
- RRAGC: Long-Olsen-Distelmaier syndrome (OMIM:620609, 1/3)
- ADK: adenosine kinase deficiency (OMIM:614300, 2/2)
- USP53: cholestasis, progressive familial intrahepatic, 7, with or without hearing loss (OMIM:619658, 1/7)
- SCNN1A: pseudohypoaldosteronism, type IB1, autosomal recessive (OMIM:264350)
- ACADS: short chain acyl-CoA dehydrogenase deficiency (OMIM:201470, 4/10)
- SUPT16H: neurodevelopmental disorder with dysmorphic facies and thin corpus callosum (OMIM:619480, 4/5)
- GET3: dilated cardiomyopathy 2H (OMIM:620203, 2/2)
- RYR1: congenital multicore myopathy with external ophthalmoplegia (OMIM:255320, 1/1); central core myopathy (OMIM:117000, 4/4)
- AHDC1: AHDC1-related intellectual disability - obstructive sleep apnea - mild dysmorphism syndrome (OMIM:615829, 11/22)
- NT5C3A (5'-nucleotidase, cytosolic IIIA): hemolytic anemia due to pyrimidine 5' nucleotidase deficiency (OMIM:266120, 1/4)
- SLC5A1 (solute carrier family 5 member 1): glucose-galactose malabsorption (OMIM:606824, 2/2)
- KIF5A: myoclonus, intractable, neonatal (OMIM:617235, 1/1)
- TBCK: hypotonia, infantile, with psychomotor retardation and characteristic facies 3 (OMIM:616900, 4/5)
- GCH1: GTP cyclohydrolase I deficiency with hyperphenylalaninemia (OMIM:233910, 1/1)
- MYL2: myopathy, myofibrillar, 12, infantile-onset, with cardiomyopathy (OMIM:619424, 17/17)
- RERE: neurodevelopmental disorder with or without anomalies of the brain, eye, or heart (OMIM:616975, 2/8)
- HDAC4: neurodevelopmental disorder with central hypotonia and dysmorphic facies (OMIM:619797, 2/6)
- CACNA1G: spinocerebellar ataxia 42, early-onset, severe, with neurodevelopmental deficits (OMIM:618087, 2/4)
- LRPPRC (leucine rich pentatricopeptide repeat containing): congenital lactic acidosis, Saguenay-Lac-Saint-Jean type (OMIM:220111, 6/10)
- RRP12: Idiopathic Basal Ganglia Calcification 11 (OMIM:621452, 1/5)
- MRPL3: combined oxidative phosphorylation defect type 9 (OMIM:614582, 1/1)
- GLRB (glycine receptor beta): hyperekplexia 2 (OMIM:614619, 1/1)
- NFU1: multiple mitochondrial dysfunctions syndrome 1 (OMIM:605711, 3/4)
- KCNMA1: generalized epilepsy-paroxysmal dyskinesia syndrome (OMIM:609446, 1/2)
- POLR1A (RNA polymerase I subunit A): acrofacial dysostosis Cincinnati type (OMIM:616462, 1/17)
- CHAT: congenital myasthenic syndrome 6 (OMIM:254210)
- ZNF808: pancreatic agenesis 3 (OMIM:620991, 4/15)
- ASS1: citrullinemia type I (OMIM:215700, 13/17)
- OTC: ornithine carbamoyltransferase deficiency (OMIM:311250, 15/68)
- ACTA1: congenital myopathy 2c, severe infantile, autosomal dominant (OMIM:620278, 1/3)
- TTN: early-onset myopathy with fatal cardiomyopathy (OMIM:611705, 2/5)
- CACNA2D2: cerebellar atrophy with seizures and variable developmental delay (OMIM:618501, 3/3)
- SLC10A2: bile acid malabsorption, primary, 1 (OMIM:613291, 1/1)
- OSTM1: autosomal recessive osteopetrosis 5 (OMIM:259720, 2/2)
- CACNA1I: neurodevelopmental disorder with speech impairment and with or without seizures (OMIM:620114, 1/4)
- ZNF142: neurodevelopmental disorder with impaired speech and hyperkinetic movements (OMIM:618425, 2/7)
- GUCY1A1: Moyamoya disease with early-onset achalasia (OMIM:615750, 2/9)
- CYP11B2: corticosterone methyloxidase type 2 deficiency (OMIM:610600); corticosterone methyloxidase type 1 deficiency (OMIM:203400)
- TP53: bone marrow failure syndrome 5 (OMIM:618165, 1/2)
- PSMD12: Stankiewicz-Isidor syndrome (OMIM:617516, 1/2)
- IRS4: hypothyroidism, congenital, nongoitrous, 9 (OMIM:301035)
- BRAF: LEOPARD syndrome 3 (OMIM:613707)
- ACSL5: diarrhea 13 (OMIM:620357, 5/5)
- HSD17B4: d-bifunctional protein deficiency (OMIM:261515, 2/2)
- TEFM: combined oxidative phosphorylation deficiency 58 (OMIM:620451, 1/7)
- ABHD16A: spastic paraplegia 86, autosomal recessive (OMIM:619735, 1/4)
- ZSCAN10: otofacial neurodevelopmental syndrome (OMIM:620910, 1/7)
- TPM1: dilated cardiomyopathy 1Y (OMIM:611878, 2/5)
- SLC35A2: SLC35A2-congenital disorder of glycosylation (OMIM:300896, 3/3)
- AVPR2: diabetes insipidus, nephrogenic, X-linked (OMIM:304800)
- TRMU: acute infantile liver failure due to synthesis defect of mtDNA-encoded proteins (OMIM:613070, 3/13)
- DNAH5: primary ciliary dyskinesia 3 (OMIM:608644, 3/6)
- CTNNB1: severe intellectual disability-progressive spastic diplegia syndrome (OMIM:615075, 3/4)
- SUCLG1 (succinate-CoA ligase GDP/ADP-forming subunit alpha): mitochondrial DNA depletion syndrome 9 (OMIM:245400, 3/3)
- C1QBP: combined oxidative phosphorylation deficiency 33 (OMIM:617713, 1/4)
- KMT2D: Kabuki syndrome 1 (OMIM:147920, 6/13)
- IL1RN: sterile multifocal osteomyelitis with periostitis and pustulosis (OMIM:612852, 12/12)
- AQP2: diabetes insipidus, nephrogenic, autosomal (OMIM:125800)
- NDUFA10: mitochondrial complex I deficiency, nuclear type 22 (OMIM:618243, 1/1)
- CA5A: hyperammonemic encephalopathy due to carbonic anhydrase VA deficiency (OMIM:615751, 3/4)
- LAMB2: Pierson syndrome (OMIM:609049)
- SCNN1B: pseudohypoaldosteronism, type IB2, autosomal recessive (OMIM:620125)
- STIM1: combined immunodeficiency due to STIM1 deficiency (OMIM:612783, 2/3)
- DCDC2: isolated neonatal sclerosing cholangitis (OMIM:617394, 6/11)
- HTRA2: 3-methylglutaconic aciduria type 8 (OMIM:617248, 5/5)
- UNC13A: neurodevelopmental disorder with speech delay, movement abnormalities, and seizures (OMIM:621456, 4/7)
- TNFRSF11A (TNF receptor superfamily member 11a): autosomal recessive osteopetrosis 7 (OMIM:612301, 3/8)
- NR3C2: autosomal dominant pseudohypoaldosteronism type 1 (OMIM:177735)
- GTPBP3: combined oxidative phosphorylation defect type 23 (OMIM:616198, 1/11)
- SLC37A4: glycogen storage disease Ib (OMIM:232240, 1/1)
- KLF1: congenital dyserythropoietic anemia type IVb (OMIM:620969, 2/8)
- MCCC1: 3-methylcrotonyl-CoA carboxylase 1 deficiency (OMIM:210200, 3/3)
- HPDL: neurodevelopmental disorder with progressive spasticity and brain white matter abnormalities (OMIM:619026, 1/12)
- CAV1: partial lipodystrophy, congenital cataracts, and neurodegeneration syndrome (OMIM:606721, 2/2)
- KYNU: encephalopathy due to hydroxykynureninuria (OMIM:236800, 1/1)
- G6PC3: autosomal recessive severe congenital neutropenia due to G6PC3 deficiency (OMIM:612541)
- KCNQ2: seizures, benign familial neonatal, 1 (OMIM:121200); developmental and epileptic encephalopathy, 7 (OMIM:613720, 1/1)
- PSAT1: PSAT deficiency (OMIM:610992, 2/2)
- NSRP1: neurodevelopmental disorder with spasticity, seizures, and brain abnormalities (OMIM:620001, 3/6)
- ATP6AP1: immunodeficiency 47 (OMIM:300972, 3/10)
- CEP120: Joubert syndrome 31 (OMIM:617761, 4/4)
- MSL2: Karayol-Borroto-Haghshenas neurodevelopmental syndrome (OMIM:620985, 2/3)
- AHR: foveal hypoplasia 3 (OMIM:620958, 4/4)
- NUDT2: intellectual developmental disorder with or without peripheral neuropathy (OMIM:619844, 2/2)
- TRNT1: congenital sideroblastic anemia-B-cell immunodeficiency-periodic fever-developmental delay syndrome (OMIM:616084, 5/12)
- LYRM4: combined oxidative phosphorylation deficiency 19 (OMIM:615595, 2/2)
- COX4I2: Exocrine Pancreatic Insufficiency, Dyserythropoietic Anemia, and Calvarial Hyperostosis (OMIM:612714, 3/5)
- RAI1: Smith-Magenis syndrome (OMIM:182290, 1/1)
- CALM2: long QT syndrome 15 (OMIM:616249, 1/5)
- FOCAD: liver disease, severe congenital (OMIM:619991, 7/14)
- PAX8: hypothyroidism, congenital, nongoitrous, 2 (OMIM:218700, 2/4)
- HSD3B7: congenital bile acid synthesis defect 1 (OMIM:607765)
- PDSS2: coenzyme Q10 deficiency, primary, 3 (OMIM:614652, 1/1)
- PMM2: PMM2-congenital disorder of glycosylation (OMIM:212065, 2/20)
- NDUFS2: mitochondrial complex I deficiency, nuclear type 6 (OMIM:618228, 2/6)
- TMEM63B: developmental and epileptic encephalopathy 118 (OMIM:621250, 4/17)
- COL12A1: Ullrich congenital muscular dystrophy 2 (OMIM:616470, 2/3)
- RHAG: overhydrated hereditary stomatocytosis (OMIM:185000, 4/4)
- EBF3: hypotonia, ataxia, and delayed development syndrome (OMIM:617330, 5/8)
- COX10: mitochondrial complex IV deficiency, nuclear type 3 (OMIM:619046, 1/2)
- ACADVL: very long chain acyl-CoA dehydrogenase deficiency (OMIM:201475, 2/3)
- TRAF7 (TNF receptor associated factor 7): cardiac, facial, and digital anomalies with developmental delay (OMIM:618164, 1/7)
- DCN: congenital stromal corneal dystrophy (OMIM:610048, 11/11)
- CFAP410: axial spondylometaphyseal dysplasia (OMIM:602271, 1/7)
- SH3PXD2B: Frank-Ter Haar syndrome (OMIM:249420, 1/1)
- COL7A1: generalized dominant dystrophic epidermolysis bullosa (OMIM:131750, 2/14); transient bullous dermolysis of the newborn (OMIM:131705, 6/6)
- AP3B2: developmental and epileptic encephalopathy, 48 (OMIM:617276, 1/9)
- SHMT2: neurodevelopmental disorder with cardiomyopathy, spasticity, and brain abnormalities (OMIM:619121, 1/5)
- ERF: Chitayat syndrome (OMIM:617180, 1/1)
- GGCX: vitamin K-dependent clotting factors, combined deficiency of, type 1 (OMIM:277450, 3/4)
- ATP11A: leukodystrophy, hypomyelinating, 24 (OMIM:619851, 1/1)
- PXDN: anterior segment dysgenesis 7 (OMIM:269400)
- STAT3 (signal transducer and activator of transcription 3): STAT3-related early-onset multisystem autoimmune disease (OMIM:615952, 3/5)
- POMC: obesity due to pro-opiomelanocortin deficiency (OMIM:609734, 1/2)
- TPI1 (triosephosphate isomerase 1): triosephosphate isomerase deficiency (OMIM:615512, 2/2)
- VAMP1: myasthenic syndrome, congenital, 25, presynaptic (OMIM:618323, 1/1)
- NEK10: ciliary dyskinesia, primary, 44 (OMIM:618781, 2/9)
- XPA: xeroderma pigmentosum group A (OMIM:278700, 1/1)
- VPS45: congenital neutropenia-myelofibrosis-nephromegaly syndrome (OMIM:615285, 2/7)
- RAC1: intellectual developmental disorder, autosomal dominant 48 (OMIM:617751, 2/7)
- HNF4A: Fanconi renotubular syndrome 4 with maturity-onset diabetes of the young (OMIM:616026, 1/1)
- FEM1B: neurodevelopmental disorder with behavioral, ear, and skeletal abnormalities (OMIM:621263, 1/4)
- RAP1B: thrombocytopenia 11 with multiple congenital anomalies and dysmorphic facies (OMIM:620654, 1/1)
- PIGP: developmental and epileptic encephalopathy, 55 (OMIM:617599)
- CELF2 (CUGBP Elav-like family member 2): developmental and epileptic encephalopathy 97 (OMIM:619561, 1/4)
- CACNA1S: congenital myopathy 18 (OMIM:620246, 4/11)
- SCN3A: epilepsy, familial focal, with variable foci 4 (OMIM:617935, 2/5); developmental and epileptic encephalopathy, 62 (OMIM:617938, 3/6)
- ARNT2: Webb-Dattani syndrome (OMIM:615926, 6/6)
- ATP1A3: developmental and epileptic encephalopathy 99 (OMIM:619606, 1/16)
- MMACHC: methylmalonic aciduria and homocystinuria type cblC (OMIM:277400, 1/3)
- PSMB9: proteasome-associated autoinflammatory syndrome 6 (OMIM:620796, 2/2)
- HADHB: mitochondrial trifunctional protein deficiency 2 (OMIM:620300, 8/21)
- LSS: alopecia-intellectual disability syndrome 4 (OMIM:618840, 1/11)
- CHAMP1: neurodevelopmental disorder with hypotonia, impaired language, and dysmorphic features (OMIM:616579, 4/5)
- NPC2: Niemann-Pick disease, type C2 (OMIM:607625, 6/8)
- KLHL20: neurodevelopmental disorder with early-onset seizures, facial dysmorphism, and behavioral abnormalities (OMIM:621390, 1/9)
- NDUFS1: mitochondrial complex I deficiency, nuclear type 5 (OMIM:618226, 1/3)
- C12orf57: temtamy syndrome (OMIM:218340, 1/5)
- SCNN1G: PSEUDOHYPOALDOSTERONISM, TYPE IB3, AUTOSOMAL RECESSIVE (OMIM:620126, 1/1)
- GALM: galactosemia 4 (OMIM:618881, 8/8)
- SEC61A1: hyperuricemic nephropathy, familial juvenile type 4 (OMIM:617056, 1/3)
- SMARCA2: intellectual disability-sparse hair-brachydactyly syndrome (OMIM:601358, 3/3)
- NDUFA11 (NADH:ubiquinone oxidoreductase subunit A11): mitochondrial complex I deficiency, nuclear type 14 (OMIM:618236, 7/7)
- DNAJC21: bone marrow failure syndrome 3 (OMIM:617052, 3/4)
- KRT10: ichthyosis, annular epidermolytic 1 (OMIM:607602, 1/2)
- RBSN: congenital myelofibrosis with anemia, neutropenia, developmental delay, and ocular abnormalities (OMIM:620939, 3/3)
- NUP133 (nucleoporin 133): Galloway-Mowat syndrome 8 (OMIM:618349, 1/4)
- MMAB: methylmalonic aciduria, cblB type (OMIM:251110, 14/16)
- MOCS3: Molybdenum cofactor deficiency, type B2 (OMIM:621373, 1/1)
- TSHR: familial hyperthyroidism due to mutations in TSH receptor (OMIM:609152, 1/1)
- FBP1: fructose-1,6-bisphosphatase deficiency (OMIM:229700, 1/1)
- SAMHD1: Aicardi-Goutieres syndrome 5 (OMIM:612952, 1/16)
- USP18: pseudo-TORCH syndrome 2 (OMIM:617397, 2/5)
- HCFC1: methylmalonic acidemia with homocystinuria, type cblX (OMIM:309541, 1/14)
- PROS1: thrombophilia due to protein S deficiency, autosomal recessive (OMIM:614514, 1/1)
- CRLS1: combined oxidative phosphorylation deficiency 57 (OMIM:620167, 2/4)
- PTCRA (pre T cell antigen receptor alpha): immunodeficiency 126, susceptibility to (OMIM:620931, 4/9)
- LGI1: developmental and epileptic encephalopathy 121 (OMIM:621475, 1/1)
- HSPD1: leukodystrophy, hypomyelinating, 4 (OMIM:612233, 10/10)
- BRAT1: neonatal-onset encephalopathy with rigidity and seizures (OMIM:614498, 1/2)
- CBS: classic homocystinuria (OMIM:236200, 19/23)
- KCNJ11: diabetes mellitus, transient neonatal, 3 (OMIM:610582, occasional); hyperinsulinemic hypoglycemia, familial, 2 (OMIM:601820, 1/1)
- CRYAB: fatal infantile hypertonic myofibrillar myopathy (OMIM:613869, 1/8)
- RRM2B (ribonucleotide reductase regulatory TP53 inducible subunit M2B): mitochondrial DNA depletion syndrome 8a (OMIM:612075, 5/7)
- TRMT10C: combined oxidative phosphorylation defect type 30 (OMIM:616974, 2/2)
- DOCK2: DOCK2 deficiency (OMIM:616433, 1/5)
- UQCC3: mitochondrial complex III deficiency nuclear type 9 (OMIM:616111, 1/1)
- CHST14: Ehlers-Danlos syndrome, musculocontractural type 1 (OMIM:601776, 3/6)
- LDB3: cardiomyopathy, dilated, 2l (OMIM:621237, 1/4)
- DGUOK: mitochondrial DNA depletion syndrome 3 (hepatocerebral type) (OMIM:251880)
- CD79A: agammaglobulinemia 3, autosomal recessive (OMIM:613501, 1/1)
- UPF3B: intellectual developmental disorder, X-linked, syndromic 14 (OMIM:300676, 2/4)
- NDUFS8: mitochondrial complex I deficiency, nuclear type 2 (OMIM:618222, 1/1)
- ARL2BP: retinitis pigmentosa with or without situs inversus (OMIM:615434, 1/4)
- CFAP300: ciliary dyskinesia, primary, 38 (OMIM:618063, 3/3)
- GJB2: autosomal dominant keratitis-ichthyosis-hearing loss syndrome (OMIM:148210, 1/1)
- SCN4A: potassium-aggravated myotonia (OMIM:608390, 1/2)
- UBA5: developmental and epileptic encephalopathy, 44 (OMIM:617132, 5/9)
- DHX9: intellectual developmental disorder, autosomal dominant 75 (OMIM:620988, 1/1)
- DGAT1: congenital diarrhea 7 with exudative enteropathy (OMIM:615863, 2/2)
- NEUROG1: cranial dysinnervation disorder, congenital, with absent corneal reflex and developmental delay (OMIM:620469, 3/3)
- GUF1 (GTP binding elongation factor GUF1): developmental and epileptic encephalopathy, 40 (OMIM:617065, 1/3)
- TOR1A: early-onset generalized limb-onset dystonia (OMIM:128100, 1/1)
- SPINK5 (serine peptidase inhibitor Kazal type 5): Netherton syndrome (OMIM:256500, 6/6)
- CARMIL2: severe combined immunodeficiency due to CARMIL2 deficiency (OMIM:618131, 1/7)
- KCNT2: developmental and epileptic encephalopathy, 57 (OMIM:617771, 1/1)
- PLVAP: diarrhea 10, protein-losing enteropathy type (OMIM:618183, 1/1)
- TRAPPC4: neurodevelopmental disorder with epilepsy, spasticity, and brain atrophy (OMIM:618741, 7/7)
- SMN1: spinal muscular atrophy, type 1 (OMIM:253300, 16/66)
- GRIK2: neurodevelopmental disorder with impaired language and ataxia and with or without seizures (OMIM:619580, 1/1)
- AIRE: autoimmune polyendocrine syndrome type 1 (OMIM:240300, 9/27)
- SELENOI: spastic paraplegia 81, autosomal recessive (OMIM:618768)
- HR: alopecia universalis congenita (OMIM:203655, 11/11)
- TRMT5: combined oxidative phosphorylation defect type 26 (OMIM:616539, 1/2)
- COX16: mitochondrial complex IV deficiency, nuclear type 22 (OMIM:619355, 1/2)
